Relations of Homo sapiens ZKSCAN4 in curated interaction databases, through Pathway Commons

ZKSCAN4 interacts with APEX1 (BioGRID) [PMID 34079125]; CABP5 (IntAct/BioGRID) [PMID 25416956, 31515488, 32296183]; CBX3 (BioGRID) [PMID 34079125]; CDC14B (IntAct/BioGRID) [PMID 27880917]; CENPA (BioGRID) [PMID 34079125]; COIL (BioGRID) [PMID 34079125]; CUL3 (BioGRID) [PMID 35563538]; FEV (IntAct/BioGRID) [PMID 35140242]; FN1 (IntAct/BioGRID) [PMID 28514442, 33961781]; H2BC10 (IntAct/BioGRID) [PMID 25281560, 34079125]; H2BC4 (IntAct/BioGRID) [PMID 25281560, 34079125]; H2BC6 (IntAct/BioGRID) [PMID 25281560, 34079125]; H2BC7 (IntAct/BioGRID) [PMID 25281560, 34079125]; H2BC8 (IntAct/BioGRID) [PMID 25281560, 34079125]; H3-3A (BioGRID) [PMID 36089195]; H3-3B (BioGRID) [PMID 36089195]; H3C1 (IntAct/BioGRID) [PMID 29568061, 36089195]; H3C10 (IntAct/BioGRID) [PMID 29568061, 36089195]; H3C11 (IntAct/BioGRID) [PMID 29568061, 36089195]; H3C12 (IntAct/BioGRID) [PMID 29568061, 36089195]; H3C2 (IntAct/BioGRID) [PMID 29568061, 36089195]; H3C3 (IntAct/BioGRID) [PMID 29568061, 36089195]; H3C4 (IntAct/BioGRID) [PMID 29568061, 36089195]; H3C6 (IntAct/BioGRID) [PMID 29568061, 36089195]; H3C7 (IntAct/BioGRID) [PMID 29568061, 36089195].
ZKSCAN4 interacts with H3C8 (IntAct/BioGRID) [PMID 29568061, 36089195]; IL36RN (IntAct/BioGRID) [PMID 32296183]; KLF12 (IntAct/BioGRID) [PMID 35140242]; KLF16 (IntAct/BioGRID) [PMID 35140242]; KLF8 (IntAct/BioGRID) [PMID 35140242]; KLF9 (IntAct/BioGRID) [PMID 35140242]; LHX1 (IntAct/BioGRID) [PMID 35140242]; LMNA (IntAct/BioGRID) [PMID 29568061, 34079125]; LXN (IntAct/BioGRID) [PMID 25416956, 32296183]; MAP1LC3A (IntAct/BioGRID) [PMID 35044719]; MDM4 (BioGRID) [PMID 26871637]; MEOX2 (BioGRID) [PMID 32296183]; NFIX (IntAct/BioGRID) [PMID 35140242]; OGT (BioGRID) [PMID 32994395]; OSGIN1 (IntAct/BioGRID) [PMID 32296183]; PARP1 (BioGRID) [PMID 34079125]; PARP4 (BioGRID) [PMID 33961781]; PAX6 (IntAct/BioGRID) [PMID 35140242]; PAX7 (IntAct/BioGRID) [PMID 35140242]; PGBD1 (IntAct/BioGRID) [PMID 26871637, 28514442, 33961781]; PM20D2 (BioGRID) [PMID 33961781]; POLR1E (BioGRID) [PMID 34079125]; POLR1G (BioGRID) [PMID 34079125]; PSMA6 (IntAct/BioGRID) [PMID 32296183]; RNF31 (BioGRID) [PMID 27545878].
ZKSCAN4 interacts with RPS6 (BioGRID) [PMID 34079125]; SCAND1 (IntAct/BioGRID) [PMID 25416956, 28514442, 32296183, 33961781]; SCAND3 (IntAct/BioGRID) [PMID 28514442, 33961781]; SMC5 (IntAct) [PMID 36373674]; SNRNP40 (BioGRID) [PMID 37689310]; SOX15 (IntAct/BioGRID) [PMID 35140242]; SP7 (IntAct/BioGRID) [PMID 35140242]; TCEAL1 (IntAct/BioGRID) [PMID 26186194, 28514442, 33961781]; TEAD1 (IntAct/BioGRID) [PMID 35140242]; TERF2 (BioGRID) [PMID 20811636]; TIAM1 (BioGRID) [PMID 29739365]; TLK2 (IntAct) [PMID 33323470]; TLX1 (IntAct/BioGRID) [PMID 35140242]; TRIM39 (IntAct/BioGRID) [PMID 25416956]; TYW3 (IntAct/BioGRID) [PMID 28514442, 33961781]; VSX1 (IntAct/BioGRID) [PMID 35140242]; ZKSCAN1 (IntAct/BioGRID) [PMID 28514442, 33961781]; ZKSCAN3 (IntAct/BioGRID) [PMID 28514442, 33961781]; ZKSCAN7 (IntAct/BioGRID) [PMID 25416956, 26871637, 31515488, 32296183]; ZKSCAN8 (IntAct/BioGRID) [PMID 28514442, 33961781]; ZNF174 (IntAct/BioGRID) [PMID 28514442, 33961781]; ZNF213 (IntAct/BioGRID) [PMID 28514442, 33961781]; ZNF232 (IntAct/BioGRID) [PMID 28514442, 33961781]; ZNF24 (IntAct/BioGRID) [PMID 28514442, 31515488, 32296183, 33961781]; ZNF330 (BioGRID) [PMID 34079125].
ZKSCAN4 interacts with ZNF396 (IntAct/BioGRID) [PMID 26186194, 28514442, 33961781]; ZNF397 (IntAct/BioGRID) [PMID 26186194, 26871637, 28514442, 33961781]; ZNF444 (IntAct/BioGRID) [PMID 26186194, 28514442, 33961781]; ZNF446 (IntAct/BioGRID) [PMID 26871637, 28514442, 32296183, 33961781]; ZNF483 (IntAct/BioGRID) [PMID 26871637, 28514442, 33961781]; ZNF496 (IntAct/BioGRID) [PMID 25416956, 26871637, 31515488, 32296183]; ZSCAN20 (IntAct/BioGRID) [PMID 26186194, 26871637, 28514442, 33961781]; ZSCAN21 (IntAct/BioGRID) [PMID 28514442, 32296183, 33961781]; ZSCAN22 (IntAct/BioGRID) [PMID 26871637]; ZSCAN23 (BioGRID) [PMID 33961781]; ZSCAN30 (IntAct/BioGRID) [PMID 32296183]; ZSCAN32 (IntAct/BioGRID) [PMID 25416956, 26186194, 26871637, 28514442, 31515488, 32296183 and 1 more].